GO term: L-ascorbic acid transmembrane transport
Species: Canis lupus familiaris
Database: Gene Ontology annotations
Description: The process in which L-ascorbic acid is transported across a lipid bilayer, from one side of a membrane to the other. L-ascorbate, (2R)-2-[(1S)-1,2-dihydroxyethyl]-4-hydroxy-5-oxo-2,5-dihydrofuran-3-olate, is vitamin C and has co-factor and anti-oxidant activities in many species.
Identifier: GO:0015882
Synonyms: L-ascorbate transport; vitamin C transport
Parent terms: is a monosaccharide transmembrane transport; is a vitamin transmembrane transport; is a carboxylic acid transmembrane transport
Aspect: biological process
Evidence codes: IBA biological aspect of ancestor

Genes annotated directly (1):
- SLC23A1 (solute carrier family 23 member 1): involved in, IBA
